ZNF596 (zinc finger protein 596)
Homo sapiens, ChEA3 tissue library, osteoblast

Content: genes co-expressed with the factor in samples of this tissue

Co-expressed genes (300):
LMLN, TMEM131, LMAN1, DUSP18, PORCN, GOLGA1, GCKR, ASAP2, BPNT2, PDCD6IP, VEGFA, KDM3A, PDIA3, ZNF841, EMC1, USP7, SLC35E1, SLC38A5, SERTAD2, CHST11, JRKL, B4GALT1, RBBP6, BHLHE40, P4HB,
CLSTN1, F8, CFAP96, GATA6, PRKCA, KLF7, QSOX1, B4GALT4, WDFY2, ZDHHC6, SLC1A1, RGPD6, P4HA1, ERRFI1, TRIP11, AC008810.1, AL135745.1, MBTPS2, GLG1, MGAT5, ANKRD37, ARL10, FN1, UGGT2, HK2,
PLOD2, GOLM1, GNRH1, KY, NDNF, ZNF23, KIAA0753, ZNF432, ZNF700, RPS6KA3, ARF6, SNHG28, IFNE, RIOK3, GARS1, KCNN4, LOX, CA12, SPRY3, RAD17, CRYBG3, ERLIN2, HSP90B1, GALC, DOCK5,
TMEM254, CTBS, CFAP44, RNMT, TGFBI, ENTPD4, PCDHGA12, AKAP11, SGCB, GALNT4, NAV1, CCDC191, TRAM2, KDM7A, ZNF404, PLXNB3, PLOD1, EPRS1, RCOR1, INTS6L, UFL1, SMG7, ZFYVE28, TENT4A, PIGCP1,
IBTK, VKORC1L1, ISLR2, NR3C1, SLC39A6, SLC2A3, MARF1, CAPRIN2, GPAM, ATOSB, PICALM, XXBAC-B562F10.11, EGLN1, TIMP3, LUC7L2, FAM171A1, RP11-311P8.2, ZNF135, SLC2A13, RP11-474D14.2, GANAB, PIEZO1, A4GNT, RNF111, PRRC1,
KCTD11, NHLH1, MTF1, SLC25A36, USO1, EDEM1, GYS1, LOXL2, RHBDD1, ADGRL4, CHSY1, SUCO, CHST3, GSDME, ADGRL2, CCDC89, LGALS8, SYT7, ARRDC3, KMT2E, TFRC, SPMIP6, CLCN3, XXBAC-BPG541D20.6, XXBAC-BCX360G3.2,
XXBAC-BPG554J19.2, ITGB5, OTOGL, ATXN7, TMEM87B, KDM4C, MFSD1, BICRAL, P4HA2, LXN, CALU, RP11-61L23.2, MNMIP1, TCTN3, FEM1C, RAB6A, ZSWIM5, SEC61A2, DYNLT3, LRRC66, OTUD3, ZDHHC9, AC005517.3, SLC30A9, UAP1,
STT3A, RP4-740C4.5, PGM1, ZNF137P, SEC61A1, EXOC1, EVL, ZDHHC21, USP32P2, TMF1, RAP2C, ADAM10, FAM168A, PPP4R1L, RELCH, UBA5, PRSS53, CTSZ, GPR146, RBPJ, RP4-657E11.10, KRT15, PDGFC, GOLIM4, ADCY7,
LFNG, AC063976.7, ZNF44, NRXN2, ADAM9, DMTF1, LRRFIP1, MMP19, GALNT7, GTF2A1, RBAK, SMIM21, NMNAT2, DLX3, ATP7A, RABGEF1, AAK1, HSD3B7, PPFIA4, LOXL3, CDC42BPB, RP11-652G5.2, ANKRD12, PIK3CB, HCG4,
IARS2, MAP4K5, OSMR, NGLY1, CEP290, ZNF337, TSHZ3, ZXDC, NIPAL3, ITGA5, SYNPO, MPRIP, KLF10, PTTG1IP, KCTD9, SLC35A3, ENTPD5, ZNF217, AC069282.6, SEC16B, TTC3P1, ERLEC1, ASPH, PHAF1, GLT8D1,
CRMP1, WSB1, CERCAM, BRAF, ZCCHC14, CLMP, IGFBP3, POU5F1P3, GBE1, ABCB6, CCNT2, ARR3, LMBRD2, SLC41A2, EML1, BIRC2, ANPEP, CASK, ZNF25, KLHDC10, TXNDC5, MCFD2, TMED7, FST, ARHGAP35,
IDS, MTPN, NTF4, TAF1, CLOCK, GRB10, SLC16A1, PLAGL1, ADAMTS16, ERO1A, CDC16, FAM120B, RAB40A, HOXA4, PIGA, TECTA, NDEL1, KLHL27, MXD1, GPR173, CLDN12, TM9SF2, ARLN, SERPINE1, RP11-155G14.5
